Gene set: ppargc1a
Organism: Homo sapiens
Source: Harmonizome dataset GeneRIF Biological Term Annotations
Set type: biological term
Association: gene-biological term associations from literature-supported statements describing functions of genes
Measurement: association by literature curation
peroxisome proliferator-activated receptor gamma, coactivator 1 alpha. The protein encoded by this gene is a transcriptional coactivator that regulates the genes involved in energy metabolism. This protein interacts with PPARgamma, which permits the interaction of this protein with multiple transcription factors. This protein can interact with, and regulate the activities of, cAMP response element binding protein (CREB) and nuclear respiratory factors (NRFs). It provides a direct link between external physiological stimuli and the regulation of mitochondrial biogenesis, and is a major factor that regulates muscle fiber type determination. This protein may be also involved in controlling blood pressure, regulating cellular cholesterol homoeostasis, and the development of obesity. [provided by RefSeq, Jul 2008] (NCBI Entrez Gene Database, 10891)

Genes (17):
- TCF7L2 (transcription factor 7 like 2)
- CYP7A1 (cytochrome P450 family 7 subfamily A member 1)
- EP300 (EP300 lysine acetyltransferase)
- PPARGC1B (PPARG coactivator 1 beta)
- HNF4A (hepatocyte nuclear factor 4 alpha)
- PPARG (peroxisome proliferator activated receptor gamma)
- PPARA (peroxisome proliferator activated receptor alpha)
- NRF1 (nuclear respiratory factor 1)
- FLCN (folliculin)
- FNDC5 (fibronectin type III domain containing 5)
- PPARD (peroxisome proliferator activated receptor delta)
- AR (androgen receptor)
- ACTN3 (actinin alpha 3)
- NOS2 (nitric oxide synthase 2)
- ACE (angiotensin I converting enzyme)
- TP53 (tumor protein p53)
- PPARGC1A (PPARG coactivator 1 alpha)
